retinopathy-sensory neuropathy syndrome
Xenopus tropicalis, Alliance of Genome Resources disease annotations

A syndrome characterized by progressive visual impairment due to retinopathy (usually retinitis pigmentosa) and progressive sensory neuropathy resulting in distal sensory loss of various modalities (vibration, proprioception, pain) that has material basis inhomozygous or compound heterozygous mutation in the FLVCR1 gene on chromosome 1q32.

Identifier: DOID:0061157
Synonyms: AXPC1; PCARP; POSTERIOR COLUMN ATAXIA-RETINITIS PIGMENTOSA SYNDROME; posterior column ataxia with retinitis pigmentosa; RETSNS
Parent terms: is a autosomal recessive disease; is a retinitis pigmentosa; is a syndrome; is a Ataxia
Evidence codes: IEA electronic annotation

Associated genes (1):
- flvcr1 (FLVCR choline and heme transporter 1): implicated via orthology, IEA based on FLVCR1 (Hsa)
